GOBP_LYTIC_VACUOLE_ORGANIZATION
Homo sapiens, MSigDB 2026.2.Hs, GO biological process

lytic vacuole organization

Exact source: GO:0080171

Members (87):
- ABCA1 (ATP binding cassette subfamily A member 1)
- ACP2 (acid phosphatase 2, lysosomal)
- AKTIP (AKT interacting protein)
- AP5B1 (adaptor related protein complex 5 subunit beta 1)
- AP5M1 (adaptor related protein complex 5 subunit mu 1)
- AP5S1 (adaptor related protein complex 5 subunit sigma 1)
- AP5Z1 (adaptor related protein complex 5 subunit zeta 1)
- ARF5 (ARF GTPase 5)
- ARL8B (ARF like GTPase 8B)
- ARSB (arylsulfatase B)
- ATP10B (ATPase phospholipid transporting 10B (putative))
- BECN1 (beclin 1)
- CHMP1A (charged multivesicular body protein 1A)
- CHMP1B (charged multivesicular body protein 1B)
- CHMP2A (charged multivesicular body protein 2A)
- CHMP2B (charged multivesicular body protein 2B)
- CHMP3 (charged multivesicular body protein 3)
- CHMP4A (charged multivesicular body protein 4A)
- CHMP4B (charged multivesicular body protein 4B)
- CHMP4C (charged multivesicular body protein 4C)
- CHMP5 (charged multivesicular body protein 5)
- CHMP6 (charged multivesicular body protein 6)
- CHMP7 (charged multivesicular body protein 7)
- CLN3 (CLN3 lysosomal/endosomal transmembrane protein, battenin)
- CLN5 (CLN5 lysosomal BMP synthase)
- CLVS1 (clavesin 1)
- CLVS2 (clavesin 2)
- CORO1A (coronin 1A)
- CREG1 (cellular repressor of E1A stimulated genes 1)
- FHIP1B (FHF complex subunit HOOK interacting protein 1B)
- FLCN (folliculin)
- FNIP1 (folliculin interacting protein 1)
- GAA (alpha glucosidase)
- GABARAP (GABA type A receptor-associated protein)
- GBA1 (glucosylceramidase beta 1)
- GNPTAB (N-acetylglucosamine-1-phosphate transferase subunits alpha and beta)
- GRN (granulin precursor)
- HOOK1 (hook microtubule tethering protein 1)
- HOOK2 (hook microtubule tethering protein 2)
- HOOK3 (hook microtubule tethering protein 3)
- HPS1 (HPS1 biogenesis of lysosomal organelles complex 3 subunit 1)
- HPS4 (HPS4 biogenesis of lysosomal organelles complex 3 subunit 2)
- IRGM (immunity related GTPase M)
- LAMTOR1 (late endosomal/lysosomal adaptor, MAPK and MTOR activator 1)
- LAPTM4B (lysosomal protein transmembrane 4 beta)
- LRRK2 (leucine rich repeat kinase 2)
- LYSET (lysosomal enzyme trafficking factor)
- LYST (lysosomal trafficking regulator)
- MBTPS1 (membrane bound transcription factor peptidase, site 1)
- MCOLN1 (mucolipin TRP cation channel 1)
- MFSD8 (major facilitator superfamily domain containing 8)
- MTOR (mechanistic target of rapamycin kinase)
- MYO7A (myosin VIIA)
- NAGPA (N-acetylglucosamine-1-phosphodiester alpha-N-acetylglucosaminidase)
- OSBPL10 (oxysterol binding protein like 10)
- OSBPL11 (oxysterol binding protein like 11)
- OSBPL9 (oxysterol binding protein like 9)
- PDZD8 (PDZ domain containing 8)
- PI4KB (phosphatidylinositol 4-kinase beta)
- PIKFYVE (phosphoinositide kinase, FYVE-type zinc finger containing)
- PLA2G5 (phospholipase A2 group V)
- PPP3CB (protein phosphatase 3 catalytic subunit beta)
- RAB14 (RAB14, member RAS oncogene family)
- RAB20 (RAB20, member RAS oncogene family)
- RAB34 (RAB34, member RAS oncogene family)
- RAB39A (RAB39A, member RAS oncogene family)
- RAB7A (RAB7A, member RAS oncogene family)
- RAB7B (RAB7B, member RAS oncogene family)
- RUFY4 (RUN and FYVE domain containing 4)
- SCARB2 (scavenger receptor class B member 2)
- SPG11 (SPG11 vesicle trafficking associated, spatacsin)
- SRPX (sushi repeat containing protein X-linked)
- STING1 (stimulator of interferon response cGAMP interactor 1)
- SYT7 (synaptotagmin 7)
- TFE3 (transcription factor binding to IGHM enhancer 3)
- TFEB (transcription factor EB)
- TMEM106B (transmembrane protein 106B)
- TMEM175 (transmembrane protein 175)
- TMEM63A (transmembrane protein 63A)
- TPCN2 (two pore segment channel 2)
- TPP1 (tripeptidyl peptidase 1)
- VIPAS39 (VPS33B interacting protein, apical-basolateral polarity regulator, spe-39 homolog)
- VPS18 (VPS18 core subunit of CORVET and HOPS complexes)
- VPS33B (VPS33B late endosome and lysosome associated)
- VPS35 (VPS35 retromer complex component)
- ZFYVE26 (zinc finger FYVE-type containing 26)
- ZKSCAN3 (zinc finger with KRAB and SCAN domains 3)
